Organism: Homo sapiens
Source: ChEA3 tissue library, adipose
Content: genes co-expressed with the factor in samples of this tissue

Co-expressed genes (300):
EMC2, VPS29, EBAG9, VTI1B, NDUFA5, TMBIM4, RMDN1, IDNK, AKAP7, WBP4, OARD1, ANAPC16, FAIM, ARLN, METTL5, PPCS, SBDS, SPAG16, SLU7, SLC66A3, RABL3, HNMT, SKP1, FRG1, SAP18,
SNX5, POLR3GL, RPP30, ANKRD46, KBTBD3, ZNF204P, PHF10, MGST1, EAPP, TMEM126B, PARL, EIF4E3, LMBRD1, CCDC121, CHURC1, AIDA, CREBL2, CLDND1, REEP5, RWDD1, CDNF, GKAP1, C11orf58, STX8, PIGC,
COA5, GOLGA7, RPL22, ZNF706, TMEM50B, IMMP2L, HBP1, STX7, ZBTB14, THAP12, FAM204A, UBA2, SYF2, GLOD4, SSB, NMNAT3, FRA10AC1, NPY5R, BORCS7, DDX1, RNF146, KRCC1, PSMA3, BCAP29, SMIM30,
PEX2, SETD3, DCTN6, PPP6C, TBC1D15, DTNBP1, CEBPG, ETFRF1, ZFAND1, FEZ2, PCMTD1, CRBN, UNC50, PSMC1, MOCS2, LRRCC1, SRP9, UGP2, ZNF25, CSTA, CBR4, ODR4, FAM107B, ADK, RWDD3,
MORF4L1, PLPBP, POLR3F, MBD2, HPF1, MYZAP, LSM8, POLI, PJVK, DDHD2, POLR2K, SMARCE1, TTC1, TMEM218, FBXO3, SUB1, LPAR6, RGS22, GNAI1, PLEKHF2, MEAF6, TMEM167B, WDSUB1, IGIP, RP11-673C5.1,
SPCS2, PSMC6, ARHGAP42, CMPK1, METTL14, C1GALT1C1L, H2AZ2, MARCHF5, VAMP3, ITM2A, NGDN, FANCL, SELENOP, DEMA1, DNAJC8, LYRM9, UPF3B, LAMTOR3, BLVRA, MTIF3, CERT1, RBIS, PTGES3P2, RNF141, LDHB,
ECM2, ERCC5, CETN4P, RP11-54D18.2, GPR160, ITGB1BP1, ENPP4, NUDT9, COMMD10, SACM1L, MKKS, C2orf76, TRAPPC6B, MED7, DDX59, LRRIQ3, MT-CO3, CDC16, CCDC50, MGST2, OXR1, NR2C1, HTATSF1, SMIM19, YPEL5,
URI1, SEC62, HMGN3, CNOT8, NIPSNAP3B, FAM120AOS, NIPSNAP2, CD58, BTC, COPS5, SREK1IP1, RFXAP, GNG11, SCP2, ZFAND6, MOAP1, BCAS2, CRYZL1, TMEM254, EEF1AKMT2, BRK1, DRC9, KAT2B, PLAAT3, UBA5,
NMRK1, LSM6, LSM3, GPN3, ITM2B, RTRAF, NHLRC3, C1orf115, ITGAE, CHMP3, SVBP, SERINC1, AMZ2, RNF180, GABARAPL2, GLYAT, CCDC178, ATPSCKMT, CREG1, ZBED11, ZCRB1, DORIP1, OXCT1, DCUN1D4, CD46,
SUCLG2, OSGIN2, RBM17, BANK1, RBM3, PON2, GGTA1P, STAU2, ZSCAN16, PIK3CB, ZRSR2, SRSF8, AK6, SRI, PGRMC2, OCIAD1, GMFG, SMNDC1, TSR2, PRKAR2B, CCDC28A, NDFIP1, CLIC2, RRAGC, MRFAP1L1,
TTF1, TSN, CEP57, EPHX2, TTC32, RHOQ, RRAGD, ALDH2, CAT, ABHD3, MIMS2, ESD, SMIM7, C4orf33, MT-CO1, GGNBP2, CHMP2B, MT-ND3, CD164, DIPK1A, NMI, S100B, RP11-116B13.1, FBXO4, MCEE,
DHRS12, ANAPC4, ERMARD, SYPL1, AP000445.1, SRP14, MTERF2, ACTR6, TPRKB, HDHD2, TPRG1L, HMGB1, SH3GLB1, PPP3R1, ADH5, CCDC82, CCNG2, CDADC1, TSPAN12, DRAM2, WWP1, VAMP4, PPP2R3C, GPC3, BNIP2

Transcription factor: XPA (XPA, DNA damage recognition and repair factor)
